FIZ1 (FLT3 interacting zinc finger 1)
Homo sapiens, ChEA3 tissue library, all tissues

Content: genes co-expressed with the factor in samples of this tissue

Co-expressed genes (300):
AC018755.16, ZNF865, SCAF1, AKT1S1, CNOT3, CIC, ANAPC2, ERF, DCAF15, MEN1, REXO1, PRR12, CENPB, TMEM250, MED25, PPP6R1, KLF16, FBXL19, U2AF2, TMEM259, TRIM28, ZNF777, RNF31, IRF2BP1, GSK3A,
CLASRP, CTDNEP1, ZNF213, DVL2, MLLT1, UPF1, SYMPK, INTS1, PPP1R12C, STRN4, MOGS, FBRSL1, SCRIB, ZNF787, AKT1, SETD1A, IL2, NACC1, ATN1, RNF167, GNB2, ZMIZ2, SENP3, SART1, FBRS,
TAF1C, ATXN7L3, TAOK2, ATXN2L, SF1, SF3A2, USF2, CPSF1, CHERP, MBD3, NCOR2, REPIN1, SBF1, RAVER1, PRPF19, RP4-633I8.3, EPN1, HCFC1, XAB2, SLC4A2, MAZ, SLC2A4RG, CARM1, PRRC2A, BAG6,
KMT2B, CAPNS1, PLEKHM2, PTPA, OGFR, EEF1B2P8, SREBF1, INO80E, SNRNP70, KHSRP, TNK2, ULK1, BTBD2, ZNF598, VN1R85P, CLUH, MAP2K2, DDX54, NELFB, AMDHD2, UBE2M, SH3GLB2, PRKCSH, PTPN23, HNRNPA3P13,
IRAK1, CAPN15, ACAP3, PHRF1, DVL1, PCNX3, HNRNPUL1, CNN2P9, ZNF768, RAB35, INPPL1, HNRNPUL2, ATP6V0C, BAX, GRINA, POM121, LRFN4, PTBP1, PPAN, RNF40, PTOV1, MAU2, MTA1, MAFK, RPL28,
ZC3H7B, FBXL6, AP3D1, SMG5, GBA1LP, HDGF, KLC2, CSNK1G2, SMPD4, ALYREF, ELK1, GATAD2A, CHMP4B, DPP9, ARFGAP1, ISOC2, RANGAP1, MAPKAPK2, UBALD1, PRKACA, CLCN7, POLRMT, ZNF358, LONP1, STK11,
WIPI2, TNPO2, BCL9L, RAI1, RNF187, ACIN1, DUS1L, SH2B1, RPS6KA4, TRAF4, HNRNPL, ARF3, AGAP3, SPINDOC, TCF3, CEP170B, HDAC10, TRAF7, TLE5, TRAPPC14, GIT1, CDIPT, RUSF1, SEPTIN9, PWWP2B,
IL3, BAHD1, UBTF, TFE3, SRCAP, DNM2, SMYD5, MEPCE, CTC-498M16.3, RPL7P35, CPTP, PYGO2, MAFG, SZRD1, EML3, SUPT5H, MAP1S, CCAR2, AP1B1, WIZ, RHOT2, TBC1D10B, UFSP1, RTEL1, ZNF316,
APH1A, THEM6, H2AX, MAP2K7, ZNF282, MIB2, HSF1, PACS1, CPSF7, RP11-958N24.1, ADGRL1, CLPTM1, SACK1H, SYNGAP1, NHERF2, ATAD3A, TRMT61A, KDM5C, GTPBP6, AKT2, SRRT, NOP53, DHX37, ATG4D, LENG8,
UBE2S, EGLN2, DGKZ, DPP7, NDOR1, GIPC1, OR8B7P, ANKRD52, RAB1B, MXD4, TNRC18, FOXP4, ZDHHC8, DOT1L, RAB40C, SH3BP5L, WDTC1, PPP1R14B, DAZAP1, TATDN2, ZBED1, ZNF205, SELENOO, ARHGEF2, ESRRA,
HGS, ZSWIM8, WDR81, CTDSP1, KIAA2013, PIP5K1C, VARS1, PKD1P1, TLNRD1, HDAC7, FUS, PTMS, CHTF18, CAMTA2, NPEPL1, EIF3B, GAS2L1, MGRN1, NCLN, MAP3K11, PYCR2, SBNO2, LZTS2, POM121C, MID1IP1,
BCAR1, NOP9, LRRC14, KCTD17, ABCD1, TUBGCP6, ZBTB12, PGAP6, ANKRD11, ZNF784, MAPK8IP3, UBE2Z, VPS37C, ZBTB7A, MINK1, INF2, SGSM2, CUEDC1, LMF2, AF196972.4, ZNF646, SRF, MLLT6, PPP1R9B, DHX34
